GO term: negative regulation of meiotic cell cycle process involved in oocyte maturation
Species: Sus scrofa
Database: Gene Ontology annotations
Description: Any process that stops, prevents or reduces the frequency, rate or extent of meiotic cell cycle process involved in oocyte maturation.
Identifier: GO:1904145
Synonyms: down regulation of meiotic cell cycle process involved in oocyte maturation; down-regulation of meiotic cell cycle process involved in oocyte maturation; downregulation of meiotic cell cycle process involved in oocyte maturation
Parent terms: is a negative regulation of cell cycle process; is a negative regulation of meiotic cell cycle; is a negative regulation of oocyte maturation; is a regulation of meiotic cell cycle process involved in oocyte maturation
Regulates: negatively regulates meiotic cell cycle process involved in oocyte maturation
Aspect: biological process
Evidence codes: IMP mutant phenotype

Genes annotated directly (3):
- GPR3 (G protein-coupled receptor 3): involved in, IMP (has input CCNB1) PMID:22685609
- PRKACA (protein kinase cAMP-activated catalytic subunit alpha): involved in, IMP PMID:22674394
- WEE2 (WEE2 oocyte meiosis inhibiting kinase): involved in, IMP PMID:19550110
